Organism: Homo sapiens
Source: Gene Ontology annotations
Aspect: molecular function
Evidence codes: EXP inferred from experiment; IBA biological aspect of ancestor; IDA direct assay; IEA electronic annotation; IMP mutant phenotype; NAS non-traceable author statement; TAS traceable author statement

Genes annotated directly (11):
- DDI2 (DDI proteasomal shuttling factor 2): enables, IDA PMID:27528193; IEA; IBA
- PSEN1 (presenilin 1): enables, NAS (has input EPHA4) PMID:24217950; IEA
- CTSE (cathepsin E): enables, IDA PMID:7789521; IEA; IBA
- PIP (prolactin induced protein): enables, IMP (has input FN1) PMID:10713110; IBA
- BACE2 (beta-secretase 2): enables, IDA PMID:10591213; IEA; IBA
- NAPSA (napsin A aspartic peptidase): enables, NAS PMID:9877162; IEA; IBA
- BACE1 (beta-secretase 1): enables, IDA PMID:10531052; IDA (has input APP) PMID:10531052; IEA; IBA
- REN (renin): enables, EXP PMID:12045255; IDA PMID:12045255; IDA (part of angiotensin maturation; occurs in extracellular region; has input AGT; directly positively regulates peptidyl-dipeptidase activity) PMID:12045255; IDA (has input AGT; has output AGT; part of angiotensin maturation) PMID:20927107; 6 more
- PGC (progastricsin): enables, IMP (has input CAMP; occurs in seminal fluid; causally upstream of antibacterial peptide production) PMID:12759353; TAS PMID:3335549; IEA; IBA
- CTSD (cathepsin D): enables, TAS PMID:3927292; IEA; IBA
- ASPRV1 (aspartic peptidase retroviral like 1): enables, IDA PMID:16098038; IEA

Genes annotated directly: enables, IEA; IBA (6):
NRIP3, NRIP2, DDI1, PGA3, PGA5, PGA4

Genes annotated directly: enables, IEA (15):
ERVK-25, ERVK-7, ERVK-21, ERVK-18, CASP7, ERVK-8, ERVK-24, CASP3, SPPL2C, ERVK-6, ERVK-10, ERVK-19, ERVK-9, HERVK_113, HERV-K104

Further genes annotated to more specific terms (6):
HM13, NCSTN, PSEN2, SPPL2A, SPPL2B, SPPL3

GO term: aspartic-type endopeptidase activity
Catalysis of the hydrolysis of internal, alpha-peptide bonds in a polypeptide chain by a mechanism in which a water molecule bound by the side chains of aspartic residues at the active center acts as a nucleophile.
Identifier: GO:0004190
Synonyms: aspartic endopeptidase activity
Parent terms: is a endopeptidase activity; is a aspartic-type peptidase activity
Child terms with annotated genes: aspartic endopeptidase activity, intramembrane cleaving (8)
